Organism: Homo sapiens
Source: Enrichr library DSigDB
Set type: genes related to a drug: targets, kinase assay hits, perturbation signatures and literature links
Resource: http://tanlab.ucdenver.edu/DSigDB/DSigDBv1.0/

Genes (11):
- SLC22A2 (solute carrier family 22 member 2)
- NFE2L2 (NFE2 like bZIP transcription factor 2)
- GSTP1 (glutathione S-transferase pi 1)
- SLC22A1 (solute carrier family 22 member 1)
- CYP2D6 (cytochrome P450 family 2 subfamily D member 6 (gene/pseudogene))
- TDP1 (tyrosyl-DNA phosphodiesterase 1)
- SLC22A3 (solute carrier family 22 member 3)
- HSPB1 (heat shock protein family B (small) member 1)
- CYP3A4 (cytochrome P450 family 3 subfamily A member 4)
- ALDH1A1 (aldehyde dehydrogenase 1 family member A1)
- CBX1 (chromobox 1)

Gene set: phenoxybenzamine CTD 00006514
